GO term: regulation of branching involved in ureteric bud morphogenesis
Species: Mus musculus
Database: Gene Ontology annotations
Description: Any process that modulates the rate, frequency or extent of branching involved in ureteric bud morphogenesis, the process in which the branching structure of the ureteric bud is generated and organized. The ureteric bud is an epithelial tube that grows out from the metanephric duct. The bud elongates and branches to give rise to the ureter and kidney collecting tubules.
Identifier: GO:0090189
Parent terms: is a regulation of morphogenesis of a branching structure; is a regulation of kidney development; is a regulation of morphogenesis of an epithelium; is a regulation of animal organ morphogenesis
Regulates: regulates branching involved in ureteric bud morphogenesis
Child terms with annotated genes: positive regulation of branching involved in ureteric bud morphogenesis (22); negative regulation of branching involved in ureteric bud morphogenesis (2)
Aspect: biological process
Evidence codes: IEA electronic annotation; IMP mutant phenotype

Genes annotated directly (3):
- Bmp4 (bone morphogenetic protein 4): involved in, IEA
- Six1 (sine oculis-related homeobox 1): involved in, IEA
- Six2 (sine oculis-related homeobox 2): involved in, IMP PMID:17036046; IEA

Further genes annotated to more specific terms (21):
- Agt (angiotensinogen)
- Agtr1a (angiotensin II receptor, type 1a)
- Agtr1b (angiotensin II receptor, type 1b)
- Agtr2 (angiotensin II receptor, type 2)
- Gdnf (glial cell line derived neurotrophic factor)
- Grem1 (gremlin 1, DAN family BMP antagonist)
- Hoxb7 (homeobox B7)
- Lgr4 (leucine-rich repeat-containing G protein-coupled receptor 4)
- Lhx1 (LIM homeobox protein 1)
- Maged1 (MAGE family member D1)
- Nog (noggin)
- Pax2 (paired box 2)
- Sall1 (spalt like transcription factor 1)
- Six4 (sine oculis-related homeobox 4)
- Smo (smoothened, frizzled class receptor)
- Sox8 (SRY (sex determining region Y)-box 8)
- Sox9 (SRY (sex determining region Y)-box 9)
- Tacstd2 (tumor-associated calcium signal transducer 2)
- Tgfb1 (transforming growth factor, beta 1)
- Vegfa (vascular endothelial growth factor A)
- Wnt2b (wingless-type MMTV integration siteWNT)
